Organism: Homo sapiens
Source: Harmonizome dataset ENCODE Transcription Factor Targets (part 1 of 4)
Set type: transcription factor
Association: target gene-transcription factor associations by binding of transcription factor near transcription start site of gene
Measurement: transcription factor DNA-binding by ChIP-seq

Genes (10930):
KIAA0513, FAM117A, HES6, AGO1, MIR3155A, NR1D1, GARIN5A, ATF7IP, LPIN2, CEP170B, HMGN1, STPG3, ATOH1, CCT7, BMPR2, EXT1, CDX4, MTDH, GLS, ODC1, C6orf47, DEGS1, LDAH, CHMP2A, EMP1,
E2F3, REDIC1, NCKAP1L, MYL2, FSTL4, SLC49A3, IRX3, IKZF5, HSPA9, MIR550A1, BEST1, GUSB, MED8, LRATD1, CCDC174, KLC2, CANX, DLGAP2, EHMT1, NCKAP5L, GPAM, FAM117B, ADAM17, FOXJ2, NSUN5P2,
LARS1, FAM43A, IFI27L2, KIDINS220, DGKI, FAHD2B, KLHL30, IFITM5, BMP8B, AKR1A1, CD8A, DDOST, MIP, NR3C2, BBS2, MON1B, IL10RA, CIMIP2B, CLN3, H4C2, FLAD1, GATA6, CCDC80, GGT7, CPA4,
MIEN1, APIP, FGL2, GALP, HCFC1, LAMC2, DDX25, CEP152, BCL2L13, LANCL2, NCKAP5, HOXC9, CDC23, CYS1, DPP8, IL18R1, MASP1, ILKAP, IRAG2, CAMSAP3, MIR4661, MZB1, IL17RE, FZD4, LHFPL4,
LRRC15, CPT2, CDC42SE1, FNBP1L, OCRL, ADGRG2, HEMGN, APOBR, HYPK, GRID1, GPAT4, ALYREF, CCDC17, CYTH4, MAP3K7CL, MAZ, ITGAE, FASTK, JOSD2, H2AC18, KICS2, LUC7L, HNRNPH3, NFYA, INTS5,
AK3, GDPD5, CD2AP, H2AC7, GRIN1, ENTPD7, LOC155060, HPSE2, ANP32A, CGB2, NOP2, OAS1, KRTCAP2, ERN1, FANCL, MYT1L, MRPL58, BCL6, GSKIP, LOC100128531, CHD6, DMRT1, MSX1, C4orf33, CPVL,
CHD4, NHSL1-AS1, KRTCAP3, LHFPL6, ARHGEF16, H2BC6, ATP1B2, CCDC154, AVEN, CYFIP1, MIR26A1, BTN3A3, BCL2A1, MXRA7, DSTYK, LRRC46, EIF3M, ABCC2, FLT1, FAM89A, ANKRD40CL, CNTN5, BTAF1, NCBP3, NEURL4,
MIR4514, CLSTN2, LOC100286922, ARHGAP23, COPS7B, KRAS, MB21D2, ORC6, EEF1A1, CCDC59, LDLR, GSTO1, NEU3, FLJ41941, MIR4653, MRPL46, MCAM, AGXT, MIR564, NPR1, NARF, CIDECP1, NFKBIL1, FCHO1, DNPH1,
MIR182, GUCY2C, MIR3185, B4GALNT1, MICOS10-NBL1, INTU, MIR2355, BBS7, MPP3, GHSR, LCLAT1, NCOA5, KRT4, CALM1, DNTT, GNG13, DHTKD1, NHLRC2, CIMIP5, GXYLT2, AIG1, MRPL52, GID8, ABCA11P, FAM178B,
C4BPA, FBXL5, CCND2, CCDC50, LOC100289230, NLRC4, EPPK1, CBLB, IVNS1ABP, IL31RA, CLP1, ABCA17P, INTS15, OCA2, DAGLB, PRDM10-DT, MIR4757, ACYP1, DTWD1, ODAM, ISY1-RAB43, DACT3, ACOT9, ENTPD3, C1GALT1C1,
API5, NUFIP1, MCUR1, GTF2H2C_2, MMAA, FAM53C, EIF6, FAM241A, NADK2, NMNAT1, CCN3, FXR2, IRAK1, GPR25, LEMD3, LINC00028, EVL, NSF, FANCE, TEDC1, FBXO8, GUF1, ITGB4, GIPC3, AKR1C4,
NR5A1, GNPDA2, BARHL1, CA7, FYCO1, AVP, MIR34C, CDK12, LINC00486, KIFC2, GNPDA1, LINC00336, CFAP300, MIR211, MGC45800, NDST1, LRP8, FBXW5, LY96, G6PC1, GDI1, BHLHE41, CDR2, BCR, AGBL5,
GNMT, DHX57, KRTAP5-10, MBTD1, FETUB, LOC100128993, EDA, FAT2, CSAG1, DKFZP434A062, ACBD4, MDGA1, ARL5C, DNAAF9, LRRTM1, NHLRC3, LRRC28, CASP8AP2, CLPTM1L, LIN9, CCDC47, ACIN1, AAMDC, CDC25B, KAAG1,
NKTR, CDH18, BHMT, MIR1207, OAS3, FOXD3, CDCA2, MIR1205, GMPS, ENOSF1, KCTD15, CNTN1, ALDH7A1, DBH, MYO5B, MFSD1, CUL4B, NUDT16, LTA, HSPB2, MIR3650, KCTD11, CHST3, CHAD, ADPRS,
CACNG3, PLPPR4, APOBEC2, CELF6, BPGM, CD48, NDUFS4, HBZ, ARHGAP12, H2BC14, MADD, ANO1, ATP5MGL, BCAS4, GHDC, CPS1, DCAF7, GOLGA1, CLEC2B, HOXB4, GLYCTK, NUP35, MAOA, CCNQP1, KLHL18,
MIR3616, ARMCX5, CCDC146, MUC15, NR4A1, ARVCF, NRCAM, CIMAP1C, EDEM3, OGFOD1, LYRM7, ALS2, CHRNE, HYAL1, CLN8, CNNM4, AJUBA, DTX2, NOD1, ANKHD1, NQO2, KLF2, DUSP8, ERVMER34-1, MLH1,
FZD8, DHX8, C1QTNF8, EPN3, MIR770, LINC01588, GFRA2, JADE3, GCA, INTS13, ATF6B, LOC100133286, CD93, OPCML, MRPS18C, AARD, EIF3C, CAP2, CA3, KCNK15, LAMP2, ATP4A, GGA1, MIR4785, CCT6A2P,
LBR, FGF1, MIR4783, KCNH4, MIR449C, MIR219B, DPYSL3, CYP2J2, ARSI, ALDH16A1, NAPB, BTRC, LINC02875, HOXB7, ADAM1B, C11orf52, KDM6A, KLHDC7B, ANAPC4, BTG3, MAGI2, FBXL14, LSM4, ALG11, MS4A7,
GPR153, OR2B11, GPR157, MGAT1, KLHL10, EPHX2, BTN3A2, DSTNP2, ATXN8OS, LY6H, LRRCC1, AMN1, LILRB4, BNC1, GAS2L3, LDHA, LENG8, OR8G5, BLM, CARHSP1, ARPC1B, FBXO21, GOLGA6L5P, BLID, MRPS18A,
CDC73, EXOSC6, FMO9P, GK, CCNE2, EFHC2, CPNE5, GPR87, ZBED8L, LOC100131564, ISM2, H4C13, NFE2L1, MIR3913-1, DOC2GP, MYLIP, MBD1, CRISP2, C5orf58, LZIC, MED15, DPYSL4, KLF15, GIMAP1, MIR376A1,
LOC284395, DHRS4L1, LTB, DLG1, HINT3, CNTD1, MTX2, CPZ, ATAD2, ANXA3, HNRNPL, MRC2, LINC02693, MPHOSPH9, CCDC3, GPR84, CTRB1, CLIP1, MAPK11, MRPL42, ADD3, CSMD1, LOC730102, LRRC3B, MTMR1,
GPR142, C10orf105, GLDC, CACNB4, SLC60A2, EIF2AK4, LGALSL, GABRA1, GOT2, GTF3C2, KIFC1, ARHGAP35, AMOTL1, LPL, LINC02880, ATP6V1E1, IFT140, KRTAP12-4, KLHDC2, ID1, CDC42BPG, MIR4439, MAP4K4, MED14, GABRE,
CZIB, GSTM3, MIR3143, NKD1, ACAP1, EIF2B4, DEUP1, ARHGAP22, FAM50B, BAG3, ITGAV, NKX2-8, ABHD13, ASB1, MKRN2, CPB2, HADHB, BASP1-AS1, DOCK8, BTNL10P, MRPL32, AMZ2P1, CBFA2T3, CD22, CR1L,
MIR3945, LOC100129534, OPTC, HCG4, FBXW4P1, CELF5, CLIC3, C4orf51, EFCAB11, NPC1, DOP1B, MOCS2, HMGXB4, NPBWR2, CYP19A1, BNIP3L, BHMT2, BTBD19, EI24, LGALS9, CLMB, NDST3, FLT3LG, NPAS2, MIR3180-5,
MAP2K6, FHIP2B, EXOG, ATRIP, CLDN5, LOC646862, MYO1D, NDUFA8, DPH3, ARID1A, AGFG1, LOC339803, COG1, LRP4, CMA1, KCNQ1, PABIR2, IL17RA, KCNK10, MEIOB, CCDC116, ATP8B3, NOTCH2, DCP2, HOXD1,
ACSL5, SHISAL2A, CALM3, INSYN2A, ADGRF4, ENTREP3, CWF19L2, LILRB3, ARIH2, MIR423, CEP57L1, NEU1, MAML2, MIR670, FCGR2A, IGF2-AS, DNM1, DUS4L, MPST, CXCR3, C4orf36, L3MBTL4, CRHR2, HMGN4, JMJD8,
OAF, ATP5MC1, KLHL17, FAM138C, HAX1, FER1L6-AS1, DENND2C, NOPCHAP1, DNAH17, BRD2, MANBAL, ALDOC, ARID3C, CCDC57, INPP1, OR52A5, LINC00474, NTSR2, CUL9, MAK16, MFAP5, MIR144, CPLX2, AP5S1, CD6,
MAB21L3, FMNL2, EIF5B, LOC100507424, MIR5100, MIR4513, LINC02915, CA1, LOC730101, NIBAN1, CBX3P2, CRB2, DONSON, CLOCK, ELOVL7, MIR424, CREG2, CD69, NDC1, GRAMD4, EML1, MUCL3, MOSPD3, MED25, NHSL3,
MTR, ANKRD20A11P, LIMD1, GIMAP5, LAIR1, GAPDHS, BHLHA15, CCDC68, MIR638, MRAP2, MIR573, EOLA1, FAM229B, KDM2A, C8orf76, CSF2RB, KMO, CMTM8, C1orf174, LINC01549, HSPA4, CCDC163, FUS, SPACA9, NOCT,
AGXT2, FOXB1, KIF25, NPY2R, IFNAR2, ASTE1, KCNK17, ATXN7L3B, IL10RB, F2RL1, KHDC4, EVA1C, AIMP2, ORMDL1, ATF4, LINC02913, ASTN2, TOGARAM1, COQ10A, SNU13, KCNJ3, DZIP1L, B9D1, CSPG5, NEK6,
DLX3, MYCBP, LOC389247, FAM110B, LOC730159, MYEOV, GLIS2, MMACHC, CIMIP1, MPHOSPH8, NID2, CHST11, FBXL20, MDFIC, BCAR3, ETF1, C2CD4B, MIR4714, DBNL, GLI3, CSE1L, GRAP, YJU2B, GSTZ1, ANK2,
NOP53, EFCAB3, SPATA46, BTBD9, HHLA2, PABIR1, LINC01816, METTL9, LOC100507053, FRG1BP, BRD4, ALDH3A1, FBLL1, DESI2, MC3R, ANKS1A, BAD, HMGCLL1, HLA-H, KCNT2, MIR4634, LZTR1, NAGLU, FOXH1, DACT1,
CASKIN2, BARD1, HOXC8, CCDC134, CBARP, LINC00254, MANEA, HSPB1, AHSP, MRPL27, DCAF6, PAK6-AS1, KCNV1, CDH7, ITPRIPL2, SANBR, GDPD3, KCNIP4, GNAZ, BCL7B, COL6A5, MIR3198-2, HNF4A, KIF5A, MIRLET7A1,
KAT6A, HNRNPA0, BET1, HCG11, EXOC2, HES4, CTSB, HEXA, HLA-DMA, FBXL4, MIRLET7A2, MIR3605, FAM13C, NRXN1, EVI2A, MON1A, MIR615, NANP, CTBP1-DT, HSPA7, EXOSC9, IZUMO1R, LSM14B, ANKRD44, C16orf54,
APBB1, LIPC, NDUFAF2, FGD3, NANS, FAM89B, CHEK1, LOC100240735, MIR4329, GNA14, CLEC4C, COL8A1, KAT2A, FGFRL1, NPEPL1, DGCR5, DES, C9orf152, ARSB, APMAP, ARAF, NME1, ARL4C, GPS1, MIR4733,
IP6K3, CENATAC, MIR9-3, MAPK7, MAEL, FAM110A, LRRIQ1, ESRP2, CDH24, CDC26, GPX4, SPINDOC, LOC145837, ARL15, LCP2, GLI1, CDR2L, CHCHD4, BCS1L, MOGS, MTCP1, EED, ERMARD, MRPL57, CEP78,
FAM86C2P, OPHN1, LPP-AS2, KIAA1755, ACAD8, CDK2AP2, CELA1, ATP8A1, ANKRD20A2P, FSD2, LOC100506469, COASY, ADAMTSL1, GALK2, CDS1, COQ3, CIZ1, CAPG, COXFA4L3, B3GAT1-DT, ACER2, GPIHBP1, LINC02210, CA9, CBLN3,
NSUN4, MIR4471, ANGPTL4, BROX, MID1, DYRK1A, GDF2, MSANTD4, MROH8, FAM199X, DENND1A, OPN1SW, MIR3922, GFM1, FAN1, C12orf42, KIN, FGF8, NFYB, ATG10, LOC100499489, NOVA1, ADGRL3, MINDY2, MIR574,
DCLRE1B, CHRM4, MIR4280, KCTD9, ITPRIPL1, CAPZA1, FDFT1, CCDC9B, NEK11, MYO10, IFNA5, CCDC97, DNAJB9, ARMH3, ACYP2, LOC284837, FZD3, CDC42, GALR2, MEX3B, CDHR4, C22orf39, DPH2, MYBL2, ASH2L,
ANP32E, LOC150776, IFT38, ABHD12, CCNH, MAP3K1, IL4, DDX11L2, NOMO3, C10orf62, MIR708, LOC100289511, GDF7, NPBWR1, CFAP157, CAMTA2, MIR3917, EFNB3, MBLAC2, LEO1, LOC100506474, ARHGAP19-SLIT1, DCAF12L2, FYB2, COCH,
LMX1B, CAVIN4, FAM221A, FOXF2, MIR1204, ELOVL6, CEMP1, COMMD3-BMI1, MIR4747, ATP8B4, AS3MT, MRPL38, DNAJC17, FAM216A, FMNL3, FIP1L1, MRPL43, MBD6, KRR1, EBF1, FAM138E, CKM, CFLAR-AS1, LINC02694, CIC,
FN3K, CNRIP1, IFT46, NOP9, MIR200C, CAPN1, COPS7A, AURKAIP1, TAFA4, KIAA1191, GTF2H4, INSIG1, CACNA2D3, NBN, GTPBP4, MRM1, EIF4G3, TWNK, EFNA3, INIP, LOC100272217, FER1L5, CNOT11, CD59, BTG2,
FBXL13, LINC00324, CYTH1, IPO11, ADAMTS18, NAA38, HILPDA, L3HYPDH, MIR3925, AFG3L2, MOXD1, FUT8, AHCTF1, ANKLE2, LOC728084, LOC286238, LRRFIP2, GUSBP5, INO80B-WBP1, ADIRF, ATP5F1D, ARG2, LVRN, H2AZ2, H2AC6,
LOC100129046, C10orf67, MRPS22, NGLY1, BNIP2, MIR200A, FAM53A, NXF1, CCDC89, MIR146A, CEP95, ALK, DCX, LOC100505666, MIR3940, GABRA2, MRPL48, ALKBH7, DRG1, MED6, GDAP1, CAV2, ATRNL1, EIF2AK3, HYCC2,
CHAC1, ARHGAP36, HCN3, LDB1, HMX1, ADAM22, GPHN, MIR19A, KCNH7, CTTN, ATP1A2, C5orf15, CCL18, ASB17, APOE, HDAC5, ANKRD50, DAPK1, MYL11, NKAPD1, CYP8B1, ITGA1, IFI30, ATP5PD, MIMS2,
LARP1B, INHA, C10orf71, IL1R2, HOXB13, AMER2, CFLAR, KRTAP5-5, LRP1B, LPAR2, MIR4749, BMPR1A, DQX1, LOC145783, GCLM, ANKRD31, MIR4505, DMRT3, NRG3, CALHM5, SPMIP5, IL40, ACTR5, CSMD2, HBP1,
BCL2L1, MEX3C, GP6, LIMK2, MIR149, HLA-DPB2, DSCR8, CCDC169, MIR769, DEMA1, MFSD6, ANKRD34B, MSH6, C12orf60, EML4, FGR, COPA, DNM1P35, MN1, ARHGEF6, BSN-DT, MFAP1, HEG1, TAFA2, DISC1,
DNAJB14, MIR618, AEN, LOC284950, CNNM3, MIR4729, GRAMD2B, IDO2, MIR205HG, CPEB3, ARX, GCHFR, FRMD5, BDKRB2, MRM2, GAB1, FOSB, GPX6, LOC493754, CTDNEP1, C19orf53, ECM1, FAM3A, CYP2A13, ABCA3,
MIR711, NIPSNAP3A, AMMECR1L, LINC01465, MIR142, CDC42BPA, CCL17, HSD17B7P2, FBXO43, CENPV, GUCY2EP, ACTL9, C1orf116, LSM6, NCOR1, NOS1AP, ATP6V1D, LY75, MIR4531, LRRC3, CABLES1, C17orf58, DANCR, ANKRD7, KDM5D,
EPHA10, MAG, LRRC70, ARHGAP1, DIS3L, MSC, GPD2, CNN2, MYCN, MCFD2, LOC100129361, ETV2, NPAS3, CPSF4L, LOC151174, CCDC172, MRPS34, ATP2C1, CACNG8, ATP2C2, IRF3, OR7G3, KCTD6, NSUN5, LINC00467,
CILP2, NUAK2, MIR4453HG, MRPL3, MND1, HSD17B1, MCUB, EPOP, CRNKL1, MIR4469, KDM4A, GTPBP1, TAFA3, KCNK3, MIR4708, ANKRD20A3P, LILRB1, DBNDD1, CHRND, MIR4435-1, MAPK8, MIR346, ATF1, CFAP61, CCL5,
IGSF8, DRC9, MIR1238, MIR4325, DDX28, ANKRD52, ANAPC7, CRISPLD1, OPLAH, VSIR, ATP6V0C, ASS1, GALT, METTL15, MBOAT7, CENPK, MLNR, HPS5, FOXG1, FAM135B, MIR4683, NOL4, CAPN13, DARS2, AKIRIN2,
ADGRG1, NDUFB1, JPH4, CLDN9, ASB16-AS1, EHD2, GABRA5, MTO1, CMTR1, FGF9, LHX3, NOSTRIN, MIR4279, MIR3943, MIR636, MIR125B1, CEP192, EDEM1, MIR451A, DRD2, GIMAP8, NKAIN3, ENPP1, ANKRD42, NUP88,
ELAPOR1, MIR371A, KCNJ9, HFM1, ARAP1, MORN4, MAN1A1, CDH3, EFHC1, H2BC13, HTRA3, KBTBD3, MAPRE2, DIAPH1, NNAT, AMZ2, ACRBP, LOC100499484, CYP1A1, MGAT4A, LUZP1, NLRP10, GMPR, NFIA, MLF1,
MCF2L2, HIPK3, NR1H3, KIR3DL2, ACOX1, CCNA1, EPB41L3, FBXO33, OR51B5, GBP6, GART, RIGI, GNAQ, ITGA11, GPC3, MOSPD1, EIF4G2, INPP5F, CYP20A1, MIR3188, GINS1, FOXL2NB, FGF20, CENPL, LOC100507346,
HNRNPAB, CPNE7, ECHDC3, NLE1, CATSPER2, BAG1, CCDC181, HSPE1-MOB4, BBLN, COPS3, DNTTIP2, IP6K2, AGO4, C2CD3, FAM90A1, NFKBIE, NAE1, LOC389906, KYAT1, MIR1-1HG, NR1H4, GPR17, LGR4, BUD31, FBXO46,
BACE1, CYP2D6, MT1IP, GYPA, ECD, DHRS2, BCORL1, CPOX, NFU1, MIR1915, MGP, NFX1, ARFGAP2, LOC100134868, EPB41L4B, ARHGEF26, NR0B2, SLC71A3P, CUL4A, ADAM1A, CD274, LOC375196, TMT1B, LCN15, CABP1,
APRT, AGL, NOG, CALHM1, HIPK1, KRT8, NEU4, MRTO4, HOXA9, KCTD5, CHRNB1, CASTOR2, C1QTNF1, ERP44, ENG, LETMD1, GALNT2, ITGA8, ADRA2C, RIPOR2, EXOC3L2, SPMIP4, NDUFA5, LYST, CAMTA1,
AEBP1, HYMAI, FAT1, H4C9, FBXO9, LEPROTL1, USF3, HDAC4, CCNL2, DCDC2B, CCDC15, CUEDC1, LRIF1, CYP2U1, CPSF7, CHTF8, MXRA8, ISLR2, CACNA1S, FLJ42351, ADGRV1, EVI2B, GABRA4, CRABP1, FOXI2,
ASPNAT, LOC340357, BMP7, MESD, HACD3, OR2H2, DERL1, ELL2, NXN, NCLN, YJU2, MIR129-1, APOB, MIR3202-1, CCR7, GATM, DHX33, DUSP5P1, FBLN1, DIPK1B, KCNU1, NDUFA10, ODF2L, AFF2, ODF2,
BCAM, MIR1976, ARL16, MIR4323, HIP1, DNAJB13, FIS1, APOD, ANKRD46, NUP188, DDX50, BBIP1, GSR, ATP9A, CPNE3, HLA-G, FBN3, CXADR, LAMB1, CLN6, CYB561, IL2RB, IL6ST, MIR4298, HKDC1,
CEP68, ARFGEF2, LYPLAL1, LOC440461, MX1, AP4M1, ADNP, HAT1, MIR1282, COMMD4, DHX30, CCDC185, ITPR3, APOOL, ECEL1P2, MARK3, NAXE, INA, DEFB123, MED30, EIF1AX, C17orf100, CHAF1B, COL7A1, NPL,
FEZF1, EMG1, CHRD, CDK5R2, ERCC4, ERICH6, DBP, FCGR1A, NPTX2, BTBD6, KCNF1, FAM220A, NKX3-2, LRRTM4, CRACDL, COX20, MARVELD1, MPPED2, DHCR7, MIR663A, ABCC8, LGALS17A, KPNA1, HTR5A, MARVELD3,
CACNB1, GJB2, MIR210HG, CFAP276, OLR1, MIR4750, NEK3, HAR1A, ACCS, RPP38-DT, CLDN16, ADTRP, MYL10, CTAGE7P, GK5, CCDC38, MIR3613, MAPK6, DEDD2, GON4L, ETNPPL, GMNC, HNRNPH1, MIR3615, CFTR,
NWD2, FAM149A, DENND6B, LINC01621, DUSP5, DUSP4, NACC1, CNTN4, HS6ST3, KHNYN, GBA1, MINDY4, ODR4, GREB1, LOC339593, LCN8, NOVA2, DNAJA3, DNMT1, CTR9, GSDMD, OR9Q1, CFAP43, LTBP4, FFAR4,
MAGI3, KLHL40, KNG1, FRMD4B, ANKRD30BL, GASK1B, NAA20, CTSC, MIR609, DSE, COL26A1, DIS3L2, ELAVL2, ARSG, E2F7, LRRN1, NMRK1, MIR4803, HAS3, HS6ST1, FSD1L, ADGRB3, H2AC25, MIA2, NFKBIB,
ABRA, ACTN1, LRRC2, ACACA, AKAP8L, DNMT3B, MIR3651, GBE1, ENOX1, ACSL1, GEMIN7, MIOS, IGFBP2, DAZAP2, FANCF, LAMTOR5, HYAL2, CD1D, GPATCH3, LONP1, CELSR2, ABHD18, FSD1, MIR3199-1, CCDC159,
ENTPD4, HOPX, LILRA6, ICAM2, ADSS1, KCNC4, MIR4273, DNAJC24, CNKSR2, C6, NIPA1, MIR196B, ARHGEF26-AS1, ATG2B, EDNRA, GPR101, NMRK2, ATXN1L, CAB39, NNT, HUWE1, DENND1C, IK, NGDN, DRG2,
MYEF2, CDC7, CYBC1, MED18, MIR4678, CCAR2, MIR1-1, ELMOD2, MAPRE1, MCU, GTF2A1L, CUL1, ARRB2, GRAMD2A, KEAP1, KIF19, MIR130A, ACTR6, CNBP, MIR4700, GRHL1, KCNB1, SLC61A1, NR6A1, RMC1,
CSRNP2, CD19, CYP17A1, ADGRB2, LOC113230, CHST15, MIR92A1, IWS1, LOC283731, HNRNPUL2-BSCL2, GALNT1, ATPAF2, GLDN, SMIM29, NEK10, LOC100506801, LILRP2, CD34, GULP1, HMX3, MED22, MYLK, ETFA, EXOSC1, BICDL1,
DLST, CYP4F3, ADORA2B, CASKIN1, FKBP4, CARINH, MROH6, CD8B, ALKAL2, MCM7, DNM3OS, MIR1260B, ATP8B1, KASH5, ARL2, FBXL22, OLFML2A, KDELR2, COL12A1, NR1I2, CHURC1, TIMCC, LOH12CR2, MIR1249, STUM,
MIR326, ALG9, DNASE1L1, CTNNAL1, LIG1, CCDC28B, KLK1, EDAR, LMCD1, FERMT2, HBBP1, FERD3L, CACFD1, CILK1, OR51M1, CTSH, MAN2A2, AMPH, CARNS1, MIPEP, NMI, ELMO1, CD68, KLF3, MIR4453,
CSF2RA, LY6G6F, KLHL13, ATXN7, NDUFA12, LOC100128682, TEX56P, FAM171A2, DNAJC30, FASTKD1, FOXB2, MTPN, CLCA1, NRXN3, DUS3L, DKK4, FBXL6, MYH10, IDS, MC1R, F10, CSNK1A1P1, HPD, CYP11B2, IL23A,
ITGAX, CPSF1, ADAMTS1, CCDC22, DAXX, PALS2, GPD1, ACY1, SNORC, MIR20B, KIF5B, KLHL1, NMNAT2, GPR63, CALB1, NONO, KLHL36, C1QL1, MAPT, LGR5, GRID2, PJVK, CD14, HAUS4, C1GALT1,
GAPVD1, HDAC9, HSPB6, IQSEC3, ADGRL2, DDIAS, ARHGAP17, MYL6B, MARCHF9, CEACAM3, IBTK, ATF7IP2, CDNF, MIR596, CD164, ADAMTS8, MIR3124, NSMCE1, ARIH2OS, GLIPR1L1, MIR3622B, KRT13, EFHB, CTDP1, NUDT6,
CCDC110, MIR4756, H2BC21, C11ORF48, GALNT11, FREY1, CHD3, LIN7C, CACNG6, ATXN2, NGEF, CC2D1A, GALNT6, AGPAT4-IT1, KHDC1, APOO, GAL3ST1, HCG18, CIMAP1B, GTF2A1, DPP10, LOC284632, AKR1B1, HPGD, CADPS,
ANKIB1, AP2M1, HRCT1, ANKRD27, KCNJ11, OPRD1, HOXA3, DUSP10, LOC100130673, LOC100132356, ARMCX3, ACTR3B, CRIM1, CAGE1, EXOC3, BANK1, LINC02878, DPCD, LINC01547, EHD3, ELF1, MIR2861, CYFIP2, CLMP, HACL2,
LSM5, C10orf53, HNRNPA1L2, HCK, CCNK, LOC642236, GPA33, CETN2, CFAP36, BRCC3, DCTN4, FGD1, MIR4761, EIF2AK1, CYP27B1, IPO13, B3GNT8, CUX2, GOLGA8B, METAP1D, MIRLET7BHG, FLNC, KCNJ12, CXCR1, MOGAT1,
DUOXA1, LSM1, MIER1, DEAF1, GASK1A, FOCAD, CSRP2, KCTD3, HSPA6, CCDC43, MIR3191, CFAP100, NCBP2, TSLIG3B, MCF2L-AS1, WHRN, ATP6V0A2, IL20, MS4A13, BICDL2, DIDO1, FGB, GARRE1, NIF3L1, KLK4,
ADRA1D, SLC67A2, CAPN2, EXTL2, EEF1AKMT1, LOC728819, GINM1, COA3, BAG2, MEIS1, NTHL1, MAPK1IP1L, CBX8, CHTF18, EIF4EBP1, NRBP2, GCNA, KIAA0232, DPY19L2P3, GAL3ST4, GAA, MDC1, NEK5, LOC100506746, TAMALIN,
CC2D2B, LOC286059, AXIN2, GRWD1, KIAA0586, CSNK2A1, CENPN, EDIL3, ISG15, BRIP1, MDM4, ASB10, BLCAP, MIR503, NLRP6, ATF7, MCOLN2, EEF1E1, FBF1, DPH7, CSRP1, MTNR1A, CASTOR1, FRYL, MIR9-1,
IKZF3, IQCB1, ESS2, CLDN19, HLA-DRA, IRX1, ARMCX1, GPR158, MTFR1L, AGAP1, PICSAR, AIDA, MTOR, FGD2, CLEC2D, ACADS, CYP1B1, CD72, CISD2, ERGIC1, NME9, MIS12, MIR1266, KLF1, GRAP2,
LOC157273, CATSPER2P1, BPHL, LOC100131289, MIR3177, CYP24A1, GOLGB1, FSIP2, ANKRD34A, GPRIN2, NTN4, GIPR, LINC02897, BICD1, ARMH1, LMAN2, LIX1L, MAP7D2, IGHMBP2, CHRDL2, LINC00184, C4orf46, MXD3, CHPT1, LOC283335,
IMPA2, ELP5, EFCAB6, NIM1K, FIBP, CHMP5, MMGT1, CHRNB4, CTIF, ARHGAP11A, CCL24, ING1, HOXB5, CD40, MOB3C, COXFA4, NPHP3-ACAD11, COPS8, BCAP31, E2F6, NCOA6, MEGF6, B3GNT5, DDX49, ITGB7,
GGT1, CARMIL1, BLOC1S3, MIR4673, IKZF2, MMP14, MIR4638, NOS1, MTRES1, BMP6, LOC100271832, C5orf52, MYRIP, LINC00304, EXOSC7, ATP12A, NEDD9, FIG4, DDX59, KRTAP4-4, FCRLA, NCAPH, C8orf74, CCDC126, EOGT,
IFIT1, IL2RG, NDUFA1, CIITA, HADHA, ATN1, MAP3K12, LOC389332, TRMT9B, HSPA12B, NSUN3, GNAT1, GCM2, MADCAM1, CRAT, DUSP28, FLNA, HIBCH, INVS, CEP350, FAM174A, FCER1G, GALNT13, NXF5, LOC389765,
MIR1179, KCNC3, MIR130B, KIF13A, ACTR3, MRPS6, CNTNAP2, CCNYL1, ALG8, FZD7, LOC90834, C22orf42, CDKN2B-AS1, BTF3, CSF1R, ASB9P1, MIR3654, CRACR2A, LARS2, LRTOMT, LPA, NPPC, DIABLO, MORC4, HELZ2,
NFE2L3, BTN1A1, LOC645166, MIR4451, RUSF1, IRF5, NAA35, EPRS1, NKX2-4, MIR1182, ASPDH, DKK3, AMIGO3, C2orf81, ADO, KRT7, MYH6, CCDC39, C8orf44-SGK3, MIR4519, GPI, MRPL33, MIRLET7B, ARPC4, NUP85,
GRB7, NELFCD, LOC643542, IFT81, CCT5, GREB1L, CBX6, NAF1, DOP1A, BAGE4, DPY19L1, FKTN, MIR299, LRRC8D, BRCA2, AKAIN1, NSUN2, NUDT14, HTT-AS, NDUFS7, BICRA, ABHD17C, TMEM121B, KCNA7, IMMP2L,
KLHL6, ABCC4, GJD3, S1PR3, LURAP1L, ALKBH8, MIR1272, GYG2, HABP4, CLASP1, LOC100129931, IFRD1, NMRAL2P, ECPAS, NIPAL1, G3BP1, OLMALINC, ADGRF2P, CLEC12A, FAM107A, C1QL3, AXDND1, NRM, CD79B, CNPY4,
MTMR9LP, KNL1, NDUFAF5, IFIT2, HSD17B14, LOC400655, KATNAL1, CYB5R2, ADSL, CCNB1, ARSK, DSCC1, CHRNA7, DALRD3, MYRF, ELOVL2, BACH1, DUSP12, NTMT2, HEATR3, CT55, BTG1, MGAT4B, SACK1G, OPA3,
CD53, GGN, FLJ37035, HMGCR, CAMLG, C9orf72, PIMREG, NFS1, BMI1, DOK7, ZBED11, MGAT2, CNOT6L, CPNE9, CCDC177, ARSA, CFAP20, MIR4287, IKBKB, CCDC74A, MIR3609, ATG5, FOXJ1, CSNK2A2, NDE1,
MSANTD3, IFT27, H4C14, JARID2, EMC10, CMTM3, DMKN, DCPH1, COMTD1, FAM43B, ALG1L1P, MTA2, FBXO38, LRATD2, AUP1, DNAAF4-CCPG1, MIR936, CEBPB, MGA, MR1, NRF1, ANKRD10, C11orf58, ANKRD34C, MET,
ONECUT3, ASXL1, ARHGEF17, NCAPG2, CDV3, CCNB1IP1, MFHAS1, MANF, CDCP1, HAUS6, ANKRD18B, CCDC184, GJC1, PAX6-AS1, LINC00473, ECHS1, MYO18B, ARHGAP40, DIMT1, FAM90A25P, KNDC1, CLDN24, DMAC2, MIR451B, MIR153-2,
KCNH8, H3C6, NRXN2, DRD1, NTSR1, LURAP1, ARHGAP10, IGF1, NRIP2, FGFBP1, CYB5R5, NKAPL, FTX, MPV17L, N4BP3, LRFN3, DGKA, CWC22, CFAP97, CENPF, ATXN7L3, EXTL3, IQCC, IRF1, CABIN1,
HLA-L, NLGN3, MNX1, DEPDC1, MYADM, CDC37L1, LGMN, MAP4K1, CCDC140, MIR92B, FAM169A, CMBL, AFP, NCALD, CCDC85A, MYF5, C20orf203, ARHGAP21, GHRLOS, HTR7, CEP89, LYPD6B, CROCCP2, OCLN, FGFBP2,
ANAPC16, GRM8, EXOSC10, GTF2E1, ITGB2, H2BC26, BCKDK, EGR2, MIR4766, ICAM3, GALNT3, AMOTL2, DHX35, BLOC1S2, CYSRT1, HSP90AB1, ITLN1, MIR3150B, CD207, IGFN1, CP, BAGE, NSMCE2, MIR17, NR2F1,
MIR759, GPC1, FNTB, LYRM1, HMGB1, CPTP, HPRT1, MLLT11, KLHL26, CCT3, FGD4, IL15RA, DAPL1, FTSJ3, HOOK3, GPR143, BDNF, OGG1, ASPN, LY9, FGFR3, NFAT5, CTU2, MYLK4, KCNN1,
C2CD4A, LOC284080, CDK2AP1, AOC3, EIF3J, LOC100506393, LIMK1, CLDN6, NUDT8, LPXN, AGER, CSTF3, MCEE, MIR3193, CREBL2, MDK, IQGAP2, MIR29A, BMP2K, FKBP2, HSD17B4, CCDC197, FAHD2A, NOXA1, MINK1,
CPEB4, ELAC2, GCNT3, HCAR3, IL36R, FBXO44, H2AC14, ASF1B, EXOC6B, MIR4252, NOS3, NPC2, FAM222B, C2CD2L, MIX23, AGAP7P, KAT7, IL1B, CSAD, CACNA1F, IL18BP, FBN2, LMTK1, CCZ1, AP5Z1,
EZH1, CMIP, EXOC3L4, MIR1224, FBLN5, B3GNT7, LINC00229, AKAP14, OAS2, CNKSR3, EZH2, LEAP2, CYSTM1, FOXP1, BRINP3, MTRR, MAP1LC3A, LOC100131047, DLGAP5, GOLM1, EEF1B2, CAPS, LOC100507462, NPLOC4, LOC100130700,
HEXB, CILP, CTTNBP2NL, MTAP, EXOSC3, C20orf141, ACOX2, KCNG3, NETO1, RIOX2, CGN, AP5M1, NXPH1, HSD17B8, NDC80, EXOC3L1, DENND3, AGPAT1, COL3A1, AACS, NUP155, LAPTM4B, METTL1, MED26, NUDT21,
CNIH2, HBEGF, C1orf198, CSF2RBP1, HDDC3, MCM3, KLHDC8B, MMP27, GINS2, CASD1, MIR1245B, MT1F, LRRC14, EPHB1, HGF, COX7B, CLIC5, YWHAH-AS1, KLHL8, FUT5, HSPD1, DORIP1, FGF14, MAGEF1, GAL3ST3,
CADM4, GPN3, FARP1, LHX6, CRYGD, CSNK1E, MIR221, CAT, BLOC1S6, EMB, HMSD, ATP2B2, FSAF1, NCK2, LINC00239, BCL2, NOL3, KCNK5, LINC00485, NKX6-1, KLHL24, MIR646HG, KLHL27, ANLN, MSI2,
DACH2, CYYR1, CRKL, ANGEL1, EREG, LAMTOR2, MIR140, GADD45G, KAZN, AAA1, NAB1, DDB2, GPKOW, MRPL20, EPHA8, HS2ST1, DPP9, HSD52, INHBB, ERI1, ALDH1B1, EMC1, LOC646903, ADAMTSL5, ANOS1,
JRKL, MORN1, ATAD1, NALF1, ATP6V1B2, EPN1, HIVEP1, LMO4, H2AC11, ANGPT2, DNAAF4, LOC220729, NAP1L2, OLFM2, HMGN2, KLHL4, AKAP1, DLL4, FABP7, ABL2, CDH8, JUNB, AVPR2, MMP19, ATP5PO,
ADCY5, KIF12, MIR4529, LDB2, IGFBP5, FAM114A2, MIR3926-2, ARFIP1, LOC285847, GCN1, MTBP, HLA-E, NUDT5, CD33, PRXL2C, BLVRA, GATC, IFFO1, LHX1, FTCD, MLX, KIRREL1, AMDHD2, CRHBP, JCAD,
LINC00163, KCMF1, BMS1P4, ATP13A3, MASTL, CDT1, ACTN3, GMDS, DAB2, HSBP1L1, LOC100507557, NOL7, LOC728024, FXYD5, CCIN, HOGA1, COX14, CD99L2, BCL2L11, OBP2A, OAZ2, NDUFAF8, HS3ST2, ARHGEF18, NFKBID,
LRRIQ4, DDB1, GPR50, ARHGAP26, MIR302D, HNF1A-AS1, LENEP, MIR4746, EEF2, GKN1, LIAS, ARFRP1, DKFZp451B082, MMP28, AGTR1, MCIDAS, KITLG, HNF1A, ADGRE3, TMEM268, MRPS12, APH1B, GPC2, LGALS14, LINC00092,
MIR591, MSRB2, FER1L4, FAM20B, MTPAP, MEIG1, ADAMTS4, FSBP, HAGH, CSTF1, CACNG4, ANAPC13, LOC554223, GSTM2P1, MCTS1, NKX1-2, ARMC12, MIRLET7F1, ANKRD29, CREBZF, MIR3912, C12orf43, MAPDA, MRPS7, CD163

Gene set: MAX
MYC associated factor X. The protein encoded by this gene is a member of the basic helix-loop-helix leucine zipper (bHLHZ) family of transcription factors. It is able to form homodimers and heterodimers with other family members, which include Mad, Mxi1 and Myc. Myc is an oncoprotein implicated in cell proliferation, differentiation and apoptosis. The homodimers and heterodimers compete for a common DNA target site (the E box) and rearrangement among these dimer forms provides a complex system of transcriptional regulation. Mutations of this gene have been reported to be associated with hereditary pheochromocytoma. A pseudogene of this gene is located on the long arm of chromosome 7. Alternative splicing results in multiple transcript variants. [provided by RefSeq, Aug 2012] (NCBI Entrez Gene Database, 4149)
Link: http://www.ncbi.nlm.nih.gov/gene/4149
